Organism: Homo sapiens
Source: Enrichr library BioPlex 2017
Set type: proteins that physically interact with the named protein or belong to its complex
Resource: http://bioplex.hms.harvard.edu/

Genes (13):
- ADAM11 (ADAM metallopeptidase domain 11)
- C1QL1 (complement C1q like 1)
- C1QL4 (complement C1q like 4)
- DHFR2 (dihydrofolate reductase 2)
- FBXO2 (F-box protein 2)
- GNB2 (G protein subunit beta 2)
- GTF2F2 (general transcription factor IIF subunit 2)
- LRIF1 (ligand dependent nuclear receptor interacting factor 1)
- NDUFAF2 (NADH:ubiquinone oxidoreductase complex assembly factor 2)
- NKIRAS1 (NFKB inhibitor interacting Ras like 1)
- NKIRAS2 (NFKB inhibitor interacting Ras like 2)
- NRXN3 (neurexin 3)
- TOPBP1 (DNA topoisomerase II binding protein 1)

Set: CBLN4
